Organism: Homo sapiens
Source: Harmonizome dataset GWASdb SNP-Phenotype Associations
Set type: phenotype
Association: gene-phenotype associations by manual GWAS curation
Measurement: genetic association by data aggregation from genome-wide association and other genetic association studies

Genes (126):
- UGT1A10 (UDP glucuronosyltransferase family 1 member A10)
- ABCG8 (ATP binding cassette subfamily G member 8)
- DACH1 (dachshund family transcription factor 1)
- MYPN (myopalladin)
- CA10 (carbonic anhydrase 10 (inactive))
- TANC1 (tetratricopeptide repeat, ankyrin repeat and coiled-coil containing 1)
- L3MBTL4 (L3MBTL histone methyl-lysine binding protein 4)
- MYO10 (myosin X)
- GNA14 (G protein subunit alpha 14)
- FRMD4A (FERM domain containing 4A)
- DCC (DCC netrin 1 receptor)
- TNC (tenascin C)
- STX12 (syntaxin 12)
- BAZ2B (bromodomain adjacent to zinc finger domain 2B)
- GRID1 (glutamate ionotropic receptor delta type subunit 1)
- GUSBP11 (GUSB pseudogene 11)
- HMCN1 (hemicentin 1)
- LOC729296 (uncharacterized LOC729296)
- SH2D4B (SH2 domain containing 4B)
- CNTN4 (contactin 4)
- SGCZ (sarcoglycan zeta)
- APP (amyloid beta precursor protein)
- LRRC69 (leucine rich repeat containing 69)
- ZC3H12D (zinc finger CCCH-type containing 12D)
- NOTCH4 (notch receptor 4)
- CUBN (cubilin)
- KIAA0825 (KIAA0825)
- ARNT2 (aryl hydrocarbon receptor nuclear translocator 2)
- SLC39A11 (solute carrier family 39 member 11)
- DDX21 (DExD-box helicase 21)
- PDIA5 (protein disulfide isomerase family A member 5)
- SEMA6A (semaphorin 6A)
- KANK1 (KN motif and ankyrin repeat domains 1)
- TFCP2L1 (transcription factor CP2 like 1)
- CELF2 (CUGBP Elav-like family member 2)
- RHBDL3 (rhomboid like 3)
- NTRK2 (neurotrophic receptor tyrosine kinase 2)
- UST (uronyl 2-sulfotransferase)
- ST6GAL2 (ST6 beta-galactoside alpha-2,6-sialyltransferase 2)
- PSD3 (pleckstrin and Sec7 domain containing 3)
- ATP10B (ATPase phospholipid transporting 10B (putative))
- GLIS3 (GLIS family zinc finger 3)
- KIRREL3 (kirre like nephrin family adhesion molecule 3)
- TAB2 (TGF-beta activated kinase 1 (MAP3K7) binding protein 2)
- CPA6 (carboxypeptidase A6)
- BIN2 (bridging integrator 2)
- FHAD1 (forkhead associated phosphopeptide binding domain 1)
- NALF1 (NALCN channel auxiliary factor 1)
- DNAAF9 (dynein axonemal assembly factor 9)
- SCML4 (Scm polycomb group protein like 4)
- ITPR1 (inositol 1,4,5-trisphosphate receptor type 1)
- ACER2 (alkaline ceramidase 2)
- CCDC38 (coiled-coil domain containing 38)
- SESTD1 (SEC14 and spectrin domain containing 1)
- LPIN2 (lipin 2)
- MAPRE3 (microtubule associated protein RP/EB family member 3)
- HERC6 (HECT and RLD domain containing E3 ubiquitin protein ligase family member 6)
- CIITA (class II major histocompatibility complex transactivator)
- PTPRT (protein tyrosine phosphatase receptor type T)
- GFOD1 (Gfo/Idh/MocA-like oxidoreductase domain containing 1)
- OTOA (otoancorin)
- DPYSL5 (dihydropyrimidinase like 5)
- CNTN6 (contactin 6)
- C2orf66 (chromosome 2 open reading frame 66)
- PGAP1 (post-GPI attachment to proteins inositol deacylase 1)
- CFAP144 (cilia and flagella associated protein 144)
- REV3L (REV3 like, DNA directed polymerase zeta catalytic subunit)
- PCBP3 (poly(rC) binding protein 3)
- PHACTR3 (phosphatase and actin regulator 3)
- PVT1 (Pvt1 oncogene)
- TTL (tubulin tyrosine ligase)
- GCOM1 (GCOM1, MYZAP-POLR2M combined locus)
- GPM6A (glycoprotein M6A)
- RYR2 (ryanodine receptor 2)
- UNC93B1 (unc-93B1 regulator of TLR signaling)
- LMAN1 (lectin, mannose binding 1)
- SSBP3 (single stranded DNA binding protein 3)
- PLCL1 (phospholipase C like 1 (inactive))
- RMND5B (required for meiotic nuclear division 5 homolog B)
- SEMA5A (semaphorin 5A)
- JAZF1 (JAZF zinc finger 1)
- IRF2 (interferon regulatory factor 2)
- TUFT1 (tuftelin 1)
- ASIC2 (acid sensing ion channel subunit 2)
- DLEU7 (deleted in lymphocytic leukemia 7)
- MAK16 (MAK16 homolog)
- CNTFR (ciliary neurotrophic factor receptor)
- MAB21L4 (mab-21 like 4)
- CTNND2 (catenin delta 2)
- CORO2A (coronin 2A)
- CALCRL (calcitonin receptor like receptor)
- ITGA5 (integrin subunit alpha 5)
- CLMP (CXADR like cell adhesion molecule)
- ERC1 (ELKS/RAB6-interacting/CAST family member 1)
- NDUFC2-KCTD14 (NDUFC2-KCTD14 readthrough)
- LPP (LIM domain containing preferred translocation partner in lipoma)
- CBLB (Cbl proto-oncogene B)
- MPP4 (MAGUK p55 scaffold protein 4)
- DRC3 (dynein regulatory complex subunit 3)
- ARHGAP12 (Rho GTPase activating protein 12)
- ATG10 (autophagy related 10)
- ULK4 (unc-51 like kinase 4)
- WWTR1 (WW domain containing transcription regulator 1)
- GLI2 (GLI family zinc finger 2)
- KDSR (3-ketodihydrosphingosine reductase)
- EFNA5 (ephrin A5)
- MORC1 (MORC family CW-type zinc finger 1)
- EPHB2 (EPH receptor B2)
- ZNF841 (zinc finger protein 841)
- CES1P2 (carboxylesterase 1 pseudogene 2)
- SLCO1B7 (solute carrier organic anion transporter family member 1B7 (putative))
- TMEM163 (transmembrane protein 163)
- HDAC9 (histone deacetylase 9)
- CTSF (cathepsin F)
- SYT9 (synaptotagmin 9)
- IL4R (interleukin 4 receptor)
- EIF4E3 (eukaryotic translation initiation factor 4E family member 3)
- ANKS1A (ankyrin repeat and sterile alpha motif domain containing 1A)
- ACE (angiotensin I converting enzyme)
- B3GAT1-DT (B3GAT1 divergent transcript)
- TSHR (thyroid stimulating hormone receptor)
- RNF150 (ring finger protein 150)
- E2F3 (E2F transcription factor 3)
- LRRC4C (leucine rich repeat containing 4C)
- TGFBR1 (transforming growth factor beta receptor 1)
- DSCAML1 (DS cell adhesion molecule like 1)

Gene set: abnormal gallbladder morphology
A structural anomaly of the gallbladder. (Human Phenotype Ontology, HP_0012437)
Link: http://jjwanglab.org/gwasdb/gwasdb2/gwasdb2/go_trait/HP:0012437
